# DIMENSIONAL PSYCHOPATHOLOGY (AROUSAL)

Organism: Homo sapiens
Source: Enrichr library GWAS Catalog 2025
Set type: genes mapped to variants associated with a trait
Resource: https://www.ebi.ac.uk/gwas

Genes (16):
- TFB1M (transcription factor B1, mitochondrial)
- RFPL3 (ret finger protein like 3)
- SMIM3 (small integral membrane protein 3)
- SLC2A10 (solute carrier family 2 member 10)
- CDH13 (cadherin 13)
- CLDN20 (claudin 20)
- GOLIM4 (golgi integral membrane protein 4)
- IRGM (immunity related GTPase M)
- EPSTI1 (epithelial stromal interaction 1)
- ZNF300 (zinc finger protein 300)
- TIAM2 (TIAM Rac1 associated GEF 2)
- TP53RK (TP53 regulating kinase)
- DCTN4 (dynactin subunit 4)
- NOX3 (NADPH oxidase 3)
- MED30 (mediator complex subunit 30)
- RTCB (RNA 2',3'-cyclic phosphate and 5'-OH ligase)
